Organism: Homo sapiens
Source: Enrichr library DisGeNET
Set type: genes associated with a disease
Resource: https://www.disgenet.org

Genes (12):
GSTK1, GSTM1, GSTP1, GSTT1, HLA-DRB1, HPGDS, ICAM1, IL1A, IL1B, RBM45, SLCO6A1, TNF

Set: Polymorphous light eruption
